Organism: Homo sapiens
Source: ChEA3 tissue library, other lower GI
Content: genes co-expressed with the factor in samples of this tissue

Co-expressed genes (300):
RPL35AP30, RPL35AP26, C14orf39, MTCO1P55, CTD-2105E13.6, RP11-57C13.5, CTD-2623H2.7, SLC15A5, SLC25A15P5, RPL5P6, QRSL1P1, RP11-63K6.4, CFL1P3, SPATA31D5P, RPL21P132, RPL5P7, ARHGAP42P3, RPL31P47, TUBB4BP6, PIP, RP11-269M20.1, AC104297.1, BCRP1, RP13-235E23.1, SLC25A6P2,
RP11-430L17.1, RPL37P25, RP1-140K8.2, RP11-477G18.1, RP11-173E2.1, AIMP1P1, RPL29P23, AC005251.3, BRD7P5, RPS4XP3, RP11-349N19.2, RPS10P20, RPL35AP3, NEFHP1, XAGE5, RPS7P5, BAK1P1, RP11-187C18.4, RP11-423E7.1, RP1-102G20.2, PNMA5, HMGN2P3, FMO7P, AC011933.2, RP11-172C16.4,
RP11-144H23.2, HCRTR2, RPS24P17, MAPRE1P1, RP11-262H14.5, RP11-397P13.7, PPIAP17, AC007618.3, AC074121.4, RPL7L1P10, MTND2P31, RP11-227D13.2, NIFKP1, RTN3P1, RPL35AP15, RPL17P45, AC015977.5, AC008850.3, HINT1P1, NEUROG2, RP1-13D10.2, MEIS1, MTATP6P25, AC090602.2, CBX3P3,
AC097533.1, RP11-781E19.1, STIP1P3, RP11-731J8.1, AC004066.2, HNRNPA3P15, RP11-648L3.1, CTAGE13P, AC005094.2, RP11-30M20.1, RP11-364P2.2, RPL7AP2, RP11-382A20.1, HNRNPA1P35, TCP1P1, RPS3AP26, RP5-972B16.2, RP11-385M4.2, SPDYE14, KRT8P32, KNOP1P5, HNRNPA1P29, RPSAP1, PEG3, CTA-242H14.1,
RARB, MEPE, TRBV7-3, HBZP1, ACTBP12, AC016724.6, AC004870.5, PPP1R8P1, PROS2P, KCTD4, RP4-595K12.1, PCDH9, WNK3, RP11-1O7.1, RAC1P3, RP11-85G20.1, ALDOAP1, FOXD4L3, SH3GL1P2, EEF1A1P36, IGLL3P, LRRN3, RP11-452G18.1, FOXB2, FIGNL1,
ZNF473, FEZF1, KRTAP10-2, CDK4P1, CBY3, RP11-350O14.18, SYCP1, RP3-406A7.5, RTTN, RPL7L1P1, HMGB1P13, AC093698.1, RP11-114H24.2, GLULP4, PXYLP1, KRT18P68, KRT8P30, ACTBP1, TAS2R31, RP11-747H12.5, RNF148, ATRNL1, CCDC15, CYP26C1, NDUFB8P2,
SEPTIN3, KRT8P5, YY1P1, RP11-491H9.3, OR7A5, CTD-2265D6.2, CLPSL2, DUSP12, RPL17P19, HMGB3P10, B3GAT1, SWT1, CPSF4L, HNRNPCP7, NFU1P2, CEACAMP10, ZNF300P1, CARTPT, HMGB3P14, AC019070.1, HFM1, MASTL, IL1RAPL1, DMBT1L1, YBX3P1,
RP11-11C20.1, ASCL1, RP1-102E24.1, IFNW1, FLRT2, SDAD1P2, VPS45, RP11-317B7.2, ARHGAP28, KRT8P14, RP11-613C6.4, RP11-17G11.1, TSBP1, ZNF93, MICOS10P4, CTD-2302E22.5, KCNA4, EEF1A1P2, LRRTM3, PCDHB3, RP11-753G20.2, PTPRZ1, RP11-109L13.5, ZDHHC15, SNX5P1,
ZNF678, CNN2P9, HMGA2, TET1, SCAND3P1, RPS2P6, AC006461.2, AC002429.4, ZNF84, SNRPGP12, KNTC1, RP5-1106E3.1, HS6ST2, H2AC21, MYO16, HINT2P1, OLIG1, RP11-311B14.1, RBMX, IQCJ, TSSK1A, TBCAP3, KRTAP5-9, ZNF699, RP11-301A5.2,
FAT3, ZNF594, RP11-365F18.1, AC068134.10, FAM185A, ACTG1P15, RP11-209D20.2, ZNF454, PMS1, PDE5A, CTB-164L20.1, ZNF519, NUP155, MTBP, C3orf49, EEF1A1P33, TECRL, ZNF135, LEKR1, RP11-760D2.13, ENO1P2, ZC3H11D, BTF3P4, NUDCD1, RP6-60B16.1,
RP11-399N22.3, RPL22P11, RP13-395E19.4, LINC02898, TMLHE, CCDC88A, INVS, RP11-797J4.1, ZEB2, RP11-780M14.1, ALK, TAS2R64P, RP11-3L10.3, HMGB1P14, MSANTD4, RP11-292B8.2, RP11-697N18.1, RPS15AP3, SAMD13, GYPA, CSMD1, RP11-5N19.3, DYNC2H1, CGB8, RPL21P123,
CGB3, RPL7P26, ERV3-1, ARL10, ZNF233, CGB5, TMCO5A, PSMD6, ZBTB37, MAPK10, PEX12, TP53RK, PCDH18, KCNV1, RP11-462D18.2, RAD51B, RP11-536C10.3, ZNF43, SEPTIN14P12, DNAH14, RP11-261B23.2, MPHOSPH9, MTAPP2, RIF1, MTRNR2L11

Transcription factor: ZIM2 (zinc finger imprinted 2)
